Gene set: spindle midzone (GO:0051233)
Species: Drosophila melanogaster
Database: FlyEnrichr library GO Cellular Component 2018
Set type: genes annotated to a Gene Ontology cellular component

Genes (28):
- Arl8 (ADP ribosylation factor-like 8)
- aurA (aurora A)
- aurB (aurora B)
- aust (australin)
- borr (borealin-related)
- CG15306 (uncharacterized protein)
- CG18190 (uncharacterized protein)
- CG2955 (uncharacterized protein)
- CG32371 (uncharacterized protein)
- CycB (Cyclin B)
- Det (Deterin)
- Eb1 (Eb1)
- feo (fascetto)
- Incenp (Inner centromere protein)
- Klp3A (Kinesin-like protein at 3A)
- Klp67A (Kinesin-like protein at 67A)
- Moe (Moesin)
- Mst27D (Male specific transcript 27D)
- Mgtor (Megator)
- mud (mushroom body defect)
- pav (pavarotti)
- polo (polo)
- rod (rough deal)
- Slik (Sterile20-like kinase)
- sqh (spaghetti squash)
- sub (subito)
- Zw10 (Zeste-white 10)
- Zwilch (zwilch)
